Cell type: scutellum, plant embryo
Species: Oryza sativa
Database: Plant Cell Marker DataBase
Plant Ontology: PO:0020110
Tissue: plant embryo

Markers, experimental evidence (2):
- LOC_Os06g51084: PMID 17147604
- LOC_Os07g46460: PMID 17147604
